site of polarized growth
Saccharomyces cerevisiae S288C, Gene Ontology annotations

Any part of a cell where non-isotropic growth takes place.

Identifier: GO:0030427
Parent terms: is a cellular anatomical structure
Child terms with annotated genes: incipient cellular bud site (70); polarisome (6); cellular bud tip (105); cellular bud neck (208); growing cell tip (4); mating projection tip (124)
Aspect: cellular component
Evidence codes: IBA biological aspect of ancestor; IDA direct assay; IEA electronic annotation; IGI genetic interaction

Genes annotated directly (19):
- BEM1 (phosphatidylinositol-3-phosphate-binding protein BEM1): located in, IDA PMID:23613772; IEA
- BIL2 (Bil2p): located in, IDA PMID:33634134
- BOI1 (Boi1p): located in, IDA PMID:12097146
- BOI2 (Boi2p): located in, IDA PMID:12097146
- HKR1 (Hkr1p): is active in, IBA | located in, IDA PMID:17627274
- HOF1 (formin-binding protein HOF1): located in, IDA PMID:23468521
- KRE6 (beta-glucan synthesis-associated protein KRE6): located in, IDA PMID:21193403
- LRG1 (GTPase-activating protein LRG1): located in, IDA PMID:23613772
- MLC1 (Mlc1p): located in, IDA PMID:10873803
- MSB1 (Msb1p): located in, IDA PMID:23785492
- MSB2 (Msb2p): is active in, IBA | located in, IDA PMID:15256499
- PEA2 (Pea2p): is active in, IDA PMID:33656555
- PEF1 (Pef1p): located in, IDA PMID:17640275
- PKC1 (protein kinase C): located in, IDA PMID:10893184
- PXL1 (Pxl1p): located in, IDA PMID:23613772
- RCY1 (Rcy1p): located in, IDA PMID:11287615
- RSR1 (Ras family GTPase RSR1): is active in, IGI with CDC24 PMID:14872283 | located in, IDA PMID:12058023
- TOS2 (Tos2p): is active in, IGI with CDC24 PMID:14872283
- WSC2 (Wsc2p): located in, IDA PMID:11545731

Genes annotated directly: is active in, IBA (10):
- RGD1 (GTPase-activating protein RGD1)
- SLA1 (cytoskeletal protein-binding protein SLA1)
- SHO1 (osmosensor SHO1)
- RGD3 (Rgd3p)
- BEM2 (GTPase-activating protein BEM2)
- BZZ1 (Bzz1p)
- ABP1 (Abp1p)
- BEM3 (GTPase-activating protein BEM3)
- RGA2 (GTPase-activating protein RGA2)
- RGA1 (GTPase-activating protein RGA1)

Genes annotated directly: located in, IEA (6):
- CDC42 (Rho family GTPase CDC42)
- GYL1 (Gyl1p)
- GYP5 (GTPase-activating protein GYP5)
- MDR1 (GTPase-activating protein MDR1)
- SPA2 (Spa2p)
- SPH1 (Sph1p)

Complexes and other annotated entities (1):
- BUD14-GLC7 phosphatase complex: located in, IDA PMID:16107882

Further genes annotated to more specific terms (251):
FAR1, CSI2, CHS7, CDC5, FUS2, MKK1, BUD2, IQG1, SHE1, PRK1, SWE1, CDC12, SRO7, SPR28, PUF6, AXL1, TDA2, AKL1, MYO2, KEL1, UTR2, GLC7, SRV2, OSH2, SAC6,
HES1, SIZ1, CTS1, FKS1, CDC3, BUD6, LDB17, MOB2, YEL1, DSF2, SEC18, LAS17, SHE3, YAP1801, YAP1802, PRM5, EXO70, END3, PAN1, RVS161, CDC48, SKG6, SKG1, SNC1, AFI1,
CAR1, MYO4, ROM2, DNF2, ARK1, PIN2, POP2, KEL2, PRM6, NCW2, YCR043C, TPD3, APL3, AIP1, CLB2, CAP1, SEC31, MSB3, MID2, PCL9, SLA2, GIC2, KAR9, DMA2, CBK1,
SEC6, YOP1, CMR2, RPG1, INP52, SEC1, SEC9, SNF1, PRM1, ABP140, SEC10, MMR1, BNR1, CDC14, LSG1, CDC10, SHS1, FUS3, DBP5, CDC15, ELM1, YBR071W, SLG1, BUD3, BUD4,
SOG2, ARF3, GSR1, KSS1, SLT2, INN1, SEC8, TPM1, SEC4, TWF1, HYM1, ZDS1, ZRG8, GTS1, CDC24, MOB1, BUD9, VRP1, SEC2, BIL1, BUD14, CHS5, SFB3, SCS2, TUS1,
SYP1, PCL1, NUM1, BSP1, APS2, BNI1, MLC2, GIN4, DSE3, SRL1, BUD5, RAX1, LRE1, SHE2, CDC55, EPO1, GIC1, YPT32, BIK1, SPR3, RHO1, AIP5, RVS167, CDC28, PAM1,
AIM44, FLO11, MKK2, KIC1, PCL2, SMI1, RDI1, AXL2, ENT1, FPK1, AVL9, GSC2, RGL1, YPT11, MYO1, CCW12, SKT5, RHO4, RCH1, SRO77, DSE1, CWH43, NAP1, SSK2, MSO1,
HOS3, SEC3, LSB3, DCV1, RTS1, PHO85, RTK1, HSL1, SHM2, RAX2, RGD2, UBP5, SVL3, DSE4, HRR25, BUD8, CHS2, CDC11, CIS3, EXO84, CAF120, RIM9, STE7, DNF1, GNP1,
STE20, ENT2, CLA4, EDE1, BNI4, WSC3, PAL1, YCK2, PBS2, BCK1, RSP5, CRH1, SEC5, DBF2, APL1, CHS3, KCC4, KIN4, YNL058C, STE6, SMY1, CAP2, MYO5, NIS1, FUS1,
FIG1, SEC15, FIR1, SKG3, YPK1, HSL7, SSD1, TOS7, FLC1, DNF3, ZDS2, MSB4, TAO3, BNI5, CYK3, AIM21, SHR3, KAP104, NBA1, GRR1, STE5, ACT1, CMD1, KIN2, DBF20,
TPM2
